# intracellular sodium ion homeostasis

Organism: Dictyostelium discoideum
Source: Gene Ontology annotations
Aspect: biological process
Evidence codes: IBA biological aspect of ancestor

A homeostatic process involved in the maintenance of a steady state level of sodium ions within a cell.

Genes annotated directly (2):
- ionA (ATPase, P-type cation exchange, alpha subunit): involved in, IBA
- DDB_G0267924 (Na+/K+ ATPase): involved in, IBA

Identifier: GO:0006883
Synonyms: cellular sodium ion homeostasis
Parent terms: is a intracellular monoatomic cation homeostasis; is a sodium ion homeostasis
